Nonprogressive
Homo sapiens, Human Phenotype Ontology gene annotations

Applies to a disease manifestation that does not increase in scope or severity over the course of time, i.e., that does not worsen with age.

Identifier: HP:0003680
Synonyms: Does not worsen; Non-progressive; Nonprogressive course; Nonprogressive disorder; Stationary
Parent terms: is a Pace of progression

Genes with this phenotype in their diseases (22):
- ATG5 (autophagy related 5): spinocerebellar ataxia, autosomal recessive 25 (OMIM:617584)
- ATN1 (atrophin 1): congenital hypotonia, epilepsy, developmental delay, and digital anomalies (OMIM:618494)
- ATP2B3 (ATPase plasma membrane Ca2+ transporting 3): X-linked progressive cerebellar ataxia (OMIM:302500)
- CHRNE (cholinergic receptor nicotinic epsilon subunit): congenital myasthenic syndrome 4C (OMIM:608931)
- CLDN14 (claudin 14): autosomal recessive nonsyndromic hearing loss 29 (OMIM:614035)
- COL4A4 (collagen type IV alpha 4 chain): hematuria, benign familial, 1 (OMIM:141200)
- FGF14 (fibroblast growth factor 14): spinocerebellar ataxia 27A (OMIM:193003)
- GFPT1 (glutamine--fructose-6-phosphate transaminase 1): congenital myasthenic syndrome 4C (OMIM:608931)
- HOXB1 (homeobox B1): facial paresis, hereditary congenital, 3 (OMIM:614744)
- ILDR1 (immunoglobulin like domain containing receptor 1): autosomal recessive nonsyndromic hearing loss 42 (OMIM:609646)
- KRT12 (keratin 12): corneal dystrophy, Meesmann, 1 (OMIM:122100)
- MARCHF6 (membrane associated ring-CH-type finger 6): familial adult myoclonic epilepsy 3 (OMIM:613608)
- MUSK (muscle associated receptor tyrosine kinase): congenital myasthenic syndrome 4C (OMIM:608931)
- PDE10A (phosphodiesterase 10A): striatal degeneration, autosomal dominant 2 (OMIM:616922)
- PMPCA (peptidase, mitochondrial processing subunit alpha): autosomal recessive spinocerebellar ataxia 2 (OMIM:213200)
- SAMD12 (sterile alpha motif domain containing 12): epilepsy, familial adult myoclonic, 1 (OMIM:601068)
- SCN8A (sodium voltage-gated channel alpha subunit 8): myoclonus, familial, 2 (OMIM:618364)
- STARD7 (StAR related lipid transfer domain containing 7): epilepsy, familial adult myoclonic, 2 (OMIM:607876)
- TRPV4 (transient receptor potential cation channel subfamily V member 4): autosomal dominant distal hereditary motor neuronopathy 8 (OMIM:600175)
- TUBB6 (tubulin beta 6 class V): facial palsy, congenital, with ptosis and velopharyngeal dysfunction (OMIM:617732)
- VLDLR (very low density lipoprotein receptor): cerebellar ataxia, impaired intellectual development, and dysequilibrium syndrome 1 (OMIM:224050)
- YEATS2 (YEATS domain containing 2): epilepsy, familial adult myoclonic, 4 (OMIM:615127)
